# increased reverse centromeric outer repeat transcript level

Organism: Schizosaccharomyces pombe
Source: PomBase single-locus phenotype annotations

A cell phenotype observed in the vegetative growth phase of the life cycle in which RNAs transcribed in the reverse direction from the centromere outer repeat region are present at greater levels than normal.

Genes whose perturbation gives this phenotype (6):
- alp13 (Clr6 histone deacetylase complex, chromodomain subunit Alp13/Eaf3): alp13delta (deletion, quantitative PCR) PMID:17450151
- clr3 (class 2 histone deacetylase Clr3): clr3delta (deletion, transcript expression level) PMID:22990236
- clr4 (histone lysine H3-K9 methyltransferase (Suv39) Clr4): clr4delta (deletion, Co-immunoprecipitation experiment) PMID:21436456
- clr6 (class 1 histone deacetylase Clr6): clr6-1 (amino_acid_mutation, Not assayed or wild type, quantitative PCR) PMID:17450151
- mlo3 (RNA-binding protein Mlo3): mlo3delta (deletion, Co-immunoprecipitation experiment) PMID:21436456
- pst1 (Clr6 I prime and Rpd3L histone deacetylase complex subunit Pst1): pst1-2 (unknown, Not assayed or wild type, quantitative PCR) PMID:17450151

Identifier: FYPO:0005523
Synonyms: increased accumulation of reverse non-coding outer repeat transcripts; increased level of reverse centromeric outer repeat transcripts; increased reverse centromere outer repeat transcript level; increased reverse centromeric outer repeat transcript level during vegetative growth; increased reverse centromeric outer repeat-derived transcript level
Parent terms: is a increased centromeric outer repeat transcript level
